# receptor-mediated endocytosis (GO:0006898)

Organism: Drosophila melanogaster
Source: FlyEnrichr library GO Biological Process GeneRIF Predicted zscore
Set type: genes predicted for the term from their co-expression with genes already linked to it

Genes (76):
- 18w (18 wheeler)
- Ace (Acetylcholine esterase)
- Actbeta (Activin-beta)
- AGO1 (Argonaute-1)
- aPKC (atypical protein kinase C)
- app (approximated)
- bchs (blue cheese)
- beta-Spec (beta Spectrin)
- Cad96Ca (Cadherin 96Ca)
- CASK (CASK)
- Cds (CDP-diacylglycerol synthase)
- chn (charlatan)
- Cip4 (Cdc42-interacting protein 4)
- Cirl (Calcium-independent receptor for alpha-latrotoxin)
- Cow (Carrier of Wingless)
- Dad (Daughters against dpp)
- Dap160 (Dynamin associated protein 160)
- Dfd (Deformed)
- DIP2 (DISCO Interacting Protein 2)
- dlg1 (discs large 1)
- Dll (Distal-less)
- EcR (Ecdysone receptor)
- Egfr (Epidermal growth factor receptor)
- Eph (Eph receptor tyrosine kinase)
- Ephrin (ephrin)
- esn (espinas)
- ewg (erect wing)
- Fbxl4 (F box and leucine-rich-repeat gene 4)
- futsch (futsch)
- fz2 (frizzled 2)
- grh (grainy head)
- heph (hephaestus)
- Inx2 (Innexin 2)
- Lar (Leukocyte-antigen-related-like)
- Lrrk (Leucine-rich repeat kinase)
- mle (maleless)
- Ncc69 (sodium chloride cotransporter 69)
- Nep3 (Neprilysin 3)
- Nf1 (Neurofibromin 1)
- noc (no ocelli)
- norpA (no receptor potential A)
- Nrx-1 (Neurexin 1)
- Nrx-IV (Neurexin IV)
- nSyb (neuronal Synaptobrevin)
- nwk (nervous wreck)
- ogre (optic ganglion reduced)
- Pcf11 (Pcf11 cleavage and polyadenylation factor subunit)
- Pkn (Protein kinase N)
- PlexB (Plexin B)
- Psi (P-element somatic inhibitor)
- RhoGAPp190 (Rho GTPase activating protein p190)
- sano (serrano)
- sas (stranded at second)
- scrib (scribble)
- Sema2b (Semaphorin 2b)
- Shal (Shaker cognate l)
- shg (shotgun)
- shi (shibire)
- Sik2 (Salt-inducible kinase 2)
- so (sine oculis)
- stan (starry night)
- Syn (Synapsin)
- Syt4 (Synaptotagmin 4)
- TBPH (TAR DNA-binding protein-43 homolog)
- ths (thisbe)
- tkv (thickveins)
- Tnks (tankyrase)
- Toll-7 (Toll-7)
- trp (transient receptor potential)
- unc-104 (uncoordinated-104)
- unc-13 (unc-13)
- vari (varicose)
- wit (wishful thinking)
- wnd (wallenda)
- Wnt5 (Wnt oncogene analog 5)
- Zyx (Zyxin)
